hsa-miR-4670-5p
Homo sapiens, Enrichr library TargetScan microRNA 2017

Set type: predicted targets of a microRNA
Resource: http://www.targetscan.org/

Genes (270):
KMT2D LHFPL3 HIF1A PARP14 CDH13 SEC63 RTKN2 ACER2 CHIT1 SLC16A12 KCNAB1 PKNOX1 NAIF1 STK32B HS6ST1 NTRK2 CRACDL CMTM3 ANK1 IFIT5 RC3H1 MATN1 IRF4 RIPK4 GPR62
SMUG1 URGCP KRTAP10-2 PER3 OTUD3 CEBPG MVB12B IFNAR1 MRPL4 CALM3 CGNL1 FBXO28 ATP8B2 KLRG1 WNK3 PSD2 SOX4 PTPRC SPTBN1 WWC2 FAM168B GNG7 MAU2 WDTC1 TAFA5
RAD52 CARD14 COX20 ZNF275 AJAP1 TFRC CLCN5 CFAP263 ST3GAL1 EGFR POU2F2 TMEM40 PPP1R16B TBL1X DISC1 POPDC2 GMDS MNMIP1 HIPK2 TBX5 SLC39A1 INO80D DNAJC24 TNS1 CEACAM5
DYNC1LI2 CYCS APBA1 CHRNB1 DICER1 H1-10 GEMIN8 MYH10 OPA3 PDPR CAMTA1 KCNK6 PAG1 FOXP4 CAMK2A CHMP7 TMEM92 ADAMTS17 CRTAC1 S1PR1 NFYA OCEL1 CLDN16 MBD2 DMBT1
JPH3 GJB2 ACVR2B TASL KCNN3 MAP2K4 KRR1 ZNF516 FOXL1 OLA1 NEURL1 IFNL2 TK2 LRTM3 ADAMTS3 PAGR1 NCKIPSD CTC1 LRRC8B NKD1 PLEKHH1 PATE2 MPPED2 CBX5 TMX2
OBSCN TTPAL SAR1B PIGM TMCC1 PAK4 RNF157 ABCB8 KCNJ12 GTPBP4 SMIM8 ZNF532 KRT71 IGFBP6 TMEM139 RBM19 PEX10 TXNRD3 GLG1 FAM133A KCMF1 NSD2 ITPK1 ARK2C ZNF69
GPAT4 KCNJ18 ADAT2 ST3GAL2 CDC42EP2 NHLRC2 H2AX NUBP2 GREM2 PCGF2 ANAPC2 CALN1 MRGBP PGRMC1 MUC6 TIPE1 COPZ1 NOL12 PTGR3 ATP4B SRGAP3 FGFR1 GRIN2D SOX6 ANTXR2
INF2 SLC35B4 B3GALT1 ARHGAP45 ALDH5A1 CSNK2A1 RTF2 RUNX1T1 ITSN1 SERINC5 VANGL1 APBB2 PDPK1 SLC7A1 SIX3 KMT5B CUX2 MBD3 TECPR2 ZNF547 SPRED2 EPHA1 POGK ZNF219 PDGFB
GATAD1 WDFY4 ASB1 ICE2 HMX1 MYOZ3 PSD4 RAC1 MYO5A GORASP1 MS4A7 GRAMD1C ARHGAP35 MAP9 VAMP7 ATP6V0D1 B3GALT6 SECTM1 DPP6 COPS7A TESMIN PLEKHM2 RCSD1 NCK2 TDP1
RBFOX1 SDC1 FAM169BP TOX2 CDC50A TSN ELK4 FAM171A1 GJA3 DLGAP2 RPRML MS4A12 KRTAP10-9 DUSP16 ACADL SPATC1 TXLNB UBN1 SCAI CYP27C1 TLCD5 SULT4A1 LARP4B ZBED11 TMEM135
FGF23 NDOR1 MLH3 RPS6KA3 SH3PXD2B OLFML2A SPECC1L SGPL1 GFPT1 PACS1 TPCN1 BRD9 CFAP20DC HOXD8 SLC25A10 S100A10 NRXN3 SH3GL2 ASXL2 ANXA2
